acute myeloid leukemia cell
Homo sapiens, Harmonizome dataset TISSUES Text-mining Tissue Protein Expression Evidence Scores

Adult acute myeloid leukemia (AML) is a disease in which cancer (malignant) cells are found in the blood and bone marrow. More common in adults, the proliferating cells are of the myeloid hematopoietic series and the cells appearing in the blood are primitive granulocytes or monocytes. (BRENDA Tissue and Enzyme Source Ontology, BTO_0001545)

Set type: tissue
Association: protein-tissue associations from automated text-mining of biomedical literature
Measurement: association by text-mining

Genes (1602):
RARA, FLT3, CD33, CD34, FER, CSF2, PML, ITGAM, IL3, CEBPE, ANXA5, BAX, CASP3, CD38, AKT1, BCL2L1, HDAC9, MTOR, TP53, RARS1, NPM1, FUT4, XIAP, ABCB1, CASP8,
ZBTB16, CD7, HOXD9, MEIS1, TNFSF10, PARP1, HOXA9, H3-7, ANXA8, H3-3B, H3-3A, PRAM1, ASB2, BCL2L11, BIRC5, JUN, HSP90AA1, DNMT1, BCL2, CSF3R, TTC5, TNF, CSF1R, CASP9, CD80,
DNMT3B, IL1B, RUNX1T1, UBA7, EIF4EBP1, ARHGEF1, STAT3, NCOR1, RUNX1, HPRT1, MDM2, CXCL12, CCL24, CDKN1A, ITGAL, THPO, F3, BLZF1, BRD4, ZC3H18, CDK2, PLSCR1, AURKB, KDM3B, CHEK1,
MPL, MYC, LHFPL2, CHMP5, MPO, KITLG, STAT1, IRF1, HRAS, USP37, NRAS, H2AX, KRAS, MAPK8, CD96, TFRC, PRAME, CDC25B, JAK2, CSF2RA, CDK4, VDR, RPS6KB1, TOP1, FOLR2,
SETMAR, CD19, CDK6, CYP26A1, DAXX, CD86, SSBP2, CCND1, DIABLO, ITGA5, GASK1B, THBD, ITGA4, ANXA2, ZNF277, IFNA1, BCORL1, CD44, DCK, CDKN1B, EZH2, ICAM1, PIM2, PIK3CD, ZSWIM2,
ESM1, MAP4K1, HSPA4, NCAM1, PARP8, MLKL, FCGR1A, ZFP91, WIPI2, DNMT3A, CCND3, CD58, DAPK2, PGM3, MAP3K20, IL4, ROPN1, PSMD1, GAS2L1, BPIFB2, BCL2L10, FASLG, ABCG2, CTSG, PTPA,
CDKN2A, ZNF382, PPP2R5A, TRIB2, MYB, IL6, VIM, CDA, NOTCH1, SRC, GLIPR1, CENPV, ZHX2, CXCR4, CSF3, FANCF, GATA2, ASMTL, BCL2L12, BAALC, RGMA, XPO1, RPSA, CSF1, VENTX,
PSMA7, SUV39H1, SUZ12, TP53I3, CD276, PIK3C3, CDK1, HDAC1, LEO1, PHB1, IRF9, SPI1, CCND2, CAT, LLGL2, ABCC3, FLT1, CLEC12A, BRPF1, FN1, RELA, GINS2, ERF, DNTT, IER5,
ABCC1, BAK1, G0S2, IDH1, SH3BGRL3, TYMS, TERT, CILK1, DLL1, IDO1, FOS, HSH2D, CSNK1A1, STAT2, VEGFC, MIR146A, PRDM16, SIGLEC14, RPS14, PSMC2, SYK, KDM1A, E2F7, JAG1, CCNA1,
ANXA1, WT1, KSR2, NOMO1, PTEN, PIM1, PRKN, RPTOR, CD83, PIK3CB, PLAAT4, KLRK1, USP18, UQCRH, ATM, KCNH2, EP300, DECR1, MDM4, VEGFA, MIRLET7C, GABARAP, RPS6KA5, MAP3K14, ID1,
TCF3, EPX, CEACAM8, CD4, PRKAR2B, MAPK1, TF, CXCL8, SEC23B, CREB1, LYN, AIFM1, LYZ, PRTN3, SET, HMOX1, SCARB2, CCL3L1, MVP, NR0B2, BECN1, SETBP1, WTAP, EIF2AK3, NUP214,
CCNG2, ISG20, PTPN6, NUDCD1, TOP2B, HK3, CTNNA1, ASNS, HOXA6, NUSAP1, GABARAPL2, CD52, PINX1, CD36, UBE2D3, IL1A, LTF, WEE1, PHF8, HLA-A, RXRA, ABL1, BTAF1, ASRGL1, ING1,
PTPN11, PLK1, ISG15, THEMIS2, HDAC6, MIR145, MMP9, IL2, PTS, AHCY, IGF1R, SFRP5, MFGE8, IGHV3-30, CDC25C, TGFB1, RMDN3, STAT5A, SCARB1, IL2RG, MACROD1, DOCK4, EHD3, MAGEB2, IL11,
WIPI1, ICOSLG, RABEPK, SMG1, CXCL1, PTPRJ, IL10, BRAP, BBOX1, SIAH1, MAP2K4, ULBP1, MKNK2, KDM2B, HINFP, BCAS3, ILK, CCNF, DBNL, TESC, MIR17, CXCL9, BAD, ANXA10, ACTB,
CDC25A, PSIP1, NFKBIA, TSN, NUP98, EIF4G2, CTLA4, AQP9, COQ2, IDH2, VAV1, ACTG1, PTPN3, GALM, AVEN, SCN4A, EHMT2, GRK3, PRDX3, DAP, MLLT3, ABCA3, RNF4, PTP4A3, MAP1S,
EIF4E, MCCC1, ANGPT1, SMPD1, ZNF274, MLLT1, ST3GAL4, PDS5B, NDUFA5, CALCOCO2, PBK, UBE2H, PLG, TNFSF9, C19orf48P, GBP2, SP100, BRD1, TSC2, ITGA6, SEMG1, CARD17P, ITGA2, PSMB9, PTP4A2,
PPP2R2A, PSMA1, MSH5, FPR2, TET2, PSMB8, MAP3K10, S100A10, EP400, STN1, CISH, ST3GAL2, CD300LF, JARID2, SKP2, IL9, CCL3, CROCC, IGFBP7, CEBPB, SFRP4, EMC3, MX2, FGFR1OP2, CD59,
CBL, EPOR, XAB2, SOD2, PRKDC, SELPLG, EVPL, EPO, TOP3A, TENT4A, H4C13, H4C16, TRIM24, SELE, H4C3, H4C2, H4C1, H4C6, H4C5, H4C4, H4C12, H4C11, H4C9, H4C8, H4C15,
H4C14, NUP88, FPR1, MCOLN1, INS, KLF3, F2, ALB, ODC1, RPA2, P2RY11, PPAN-P2RY11, RAC2, SPN, CTSA, OSGEP, ARF1, SP140, TERF1, PPP2CA, CD177, SELL, LPO, POLI, CRKL,
HTRA2, NME4, CUL2, RNASEH2A, LMNB1, ZMYM2, MNDA, CASP2, RSPH6A, SELP, P2RY14, ITGA2B, CCNB1, HCK, MAPK14, VCAM1, DHFR, MXI1, FES, RAP1A, FGR, BIRC3, RSPH4A, GADD45A, FTL,
KAT5, ANPEP, TEP1, PCLAF, PLD2, CASP5, EGR1, CASP6, CALR, IL18, IER2, PPP1CC, C5AR1, OGG1, PPP1CA, PDCL2, HECA, SRGN, MALL, NUCLEOLIN, CNTN5, XRCC6, BIRC2, PITPNA, PPP2CB,
FUT7, NFE2, DOT1L, SEC62, NME3, GSN, RAPGEF1, GPX1, VNN2, ENDOG, RB1, GPX4, STMN1, HBG2, GPX5, IFNG, TNFRSF1A, IL18BP, RPS3A, FAM30A, HOXB6, ELANE, EIF4EBP2, CYBA, PPP1CB,
PPP3CB, SP1, ARHGAP25, TADA3, PLA2G4A, LDB3, GATA1, PPP6C, RETREG1, LAT2, PLA2G1B, CCNT2, GC, PPP5C, PPP3CC, FTH1, PPP3CA, ALOX5, PITPNB, PPEF1, OVCA2, MICB, EIF1AD, PF4, HEMGN,
DAPK1, GNA15, CD53, S100A9, GNA11, FPR3, MLF1, RAC1, RNASE1, CDKN2B, PCNA, SMPD2, ZNF257, DDX54, LBR, NCF2, BIRC6, KDM7A, RAC3, ARF3, RELB, RCC1, TBXAS1, DNA2, JUND,
FGFR1, DFFB, PADI4, P2RY2, MYEOV, FAM215A, PPP4C, DUOX2, AKR1B1, SAR1A, LGALS7, DUOX1, MYBL2, IGF1, CASP4, NQO1, FUT3, NIFK, REL, SECTM1, APAF1, ATXN2L, IL18RAP, ATRAID, ZNF256,
GSTA4, LY6E, GSTA1, PLCB2, SLC29A1, GUSB, TIMP1, GSTA2, ZC3H3, ZBTB2, LIG1, ATR, ZNF254, RNASE2, GSTA3, EIF3A, SETD2, NLE1, LMNB2, GMPR2, FADD, REN, MGAT5, LGALS1, TAAR8,
UGCG, ARFIP1, DDIT3, RAP2B, PIM3, RAB1B, IL5, AKR1C3, HRH2, AFF1, CXCR1, LAMP1, DEK, CIDEA, HACD3, SNORD84, TRAF3, CRABP2, TOM1, EPS8L1, HOXA4, PLEKHA3, CASP7, PLOD1, NR3C1,
GRB2, FEN1, KIT, ETV6, NCCRP1, KRT80, CCNC, CCNE1, BCR, MESD, P2RY6, CD14, KSR1, TRIM27, HOXB7, AUP1, ITGB2, CIP2A, SPA17, SARS1, IRF2, E2F4, CAST, MTSS1, MBTPS1,
ENO2, FBXO17, FCER1A, MIRLET7D, H2BC26, H2BC18, H2BC9, ARFIP2, ARF6, MAML1, H2BC5, SH3GL1, HBZ, IL4I1, H2BC1, PARG, NUMA1, BST1, RPS21, H2BC7, H2BC4, KIR2DL1, ORM2, PTPRD, PRDX5,
ZNF77, PTPN12, MTDH, SYCN, TLK1, GPLD1, CYP24A1, LTB4R, FAM168A, CKAP2, NME2, TNFRSF10B, STAT5B, CALM3, CALM2, CEACAM3, CALM1, ELOB, TAGLN2, ETS1, CXCR2, SRI, STYK1, STK4, ALPG,
ALPL, HNRNPDL, ALPP, CYP2B6, CR1, SRSF2, GMPR, GP1BA, CDC42, ITGB3, ARHGDIA, CEP57, CSN1S1, TMEM132D, KLF1, ULBP3, HOXB8, MAN2B1, CYP51A1, PLAT, CD63, PTGS2, POR, PRKD3, MGAM,
B3GNT5, MAPK4, GYG2, MIR19A, PMP2, CCL2, CRYGC, XPO6, CTRL, GSE1, RNASE3, LITAF, PNN, HOXA1, PXN, NAA11, NUMBL, PMPCA, ATG5, GSTP1, CD9, DNAH8, ULBP2, P4HB, MAPKAPK2,
GFI1, ZSCAN1, CYBB, MAPK3, LGALS3, POLR1H, RPS25, DNM2, TNFAIP2, ZNF8, ARHGDIB, CETP, ARHGAP9, CTSB, ADCY2, MARK2, CYTH1, RPL23, ADA, PARP4, S100A8, RB1CC1, FCGR2A, HAGH, DDX21,
GTF2H3, MIR10A, DNASE2, JAK3, HPX, NFIL3, HDAC2, HSPD1, RAP1GAP, SLC11A1, PIDD1, TGM1, ZNF253, RAD50, TXNIP, CNR1, ACE, PRIM1, PRKX, ARL6IP1, PLCG1, PPARG, DRAM1, F2R, MZF1,
CELA2A, TGFA, GSS, ACP3, HPGD, IMPDH1, LTA, RFC5, RUBCN, NAIP, MMP2, MAGEH1, CUL5, MIRLET7B, DYNC1H1, GRWD1, DGUOK, MMD, ESAM, XAF1, F9, HEXD, ABTB1, TUBA1A, PIK3C2B,
UBTF, HLA-F, HCG4P11, LIFR, H1-3, RAET1E, TYMP, MLH1, PI3, BGLAP, AZU1, UBL7, HOXC4, B3GNT1, AP1M2, CLC, SYT14, E2F3, GH2, HOXB4, FBP1, UCK2, CBX1, GFI1B, PITPNC1,
MLX, STX7, ELF4, AP2M1, LEP, DDX18, SERPINB2, SRSF9, FUT5, CSNK2A1, PDZD4, CHKA, CD55, GLB1, HNRNPU, APBB1IP, TDH, MIR130B, CST9, DYRK1A, ADORA3, TYRO3, TSPO, MIR107, UBASH3B,
CD47, MCM2, NT5E, MRPS7, RNF26, CXXC1, AS3MT, CMTM8, CXCR5, FERMT3, TNFRSF1B, GZMB, TGM2, CSN2, EBNA1BP2, BIRC7, WDR26, PLCG2, BRWD1, GSR, PPP1R15A, MRPL3, PDCD5, ENO1, NT5C2,
MIR15B, KDR, B3GALNT1, KDSR, EGFR, DGKA, RAB27A, HAMP, CFLAR, CYP1B1, HSPA8, LOX, LTC4S, GLO1, SLC28A1, NAMPT, TUBB, LRPAP1, HNRNPC, YWHAQ, VPREB1, SUPT6H, WT1-AS, MIR223, MADD,
MED26, TMX1, CD72, MYCBP, IGKV3-20, MMUT, TXN, PLD1, ZMIZ1, WARS2, SLC28A2, TRRAP, BLM, LIG4, IMMT, FLT3LG, UBTD2, RUVBL1, KLF10, FCF1, SYTL1, SATB1, MX1, PRP4K, POLR2F,
ORAI1, IFNAR2, BUB1B, VPS72, SNRNP200, ECI1, CCDC26, IFNA2, HLF, IFI16, LORICRIN, PPIG, RAP1B, ZNF224, ZFPM1, LCP2, ZNF300, BNIP3, DUSP23, MNX1, LILRB2, JAK1, ABCF1, MCM7, ZNF24,
CDK5, NEK1, FUT1, CYB5A, SARNP, GYPE, SMC1A, MGAT4B, LIG3, P2RY10, ZNF43, PLEK, SALL4, ANKHD1, ITPR2, ADAM17, HMGB2, SLC16A7, HSPA9, MSN, MSI2, IL5RA, DHX32, P2RX1, DAZAP2,
MAGED1, FYN, GM2A, HBB, TLR4, PIGA, SLC2A1, MAP4K5, LAMP2, ARF5, MGAT4A, SERPINB10, AURKA, BHLHE40, CTNNBIP1, PIAS2, CCN3, PHACTR3, NOLC1, TMSB4X, MYADM, FBLL1, PRG1, DPH1, IER3,
STAG2, ELOC, HNRNPK, FECH, CDKN2D, STX10, ADK, RET, CUL4A, CBX3, ETV7, ST8SIA6, IL7, TNS2, SOCS6, CNOT2, ITSN2, TOP1MT, PMAIP1, HLA-DPA1, PRM3, STIM1, IFIT1, MEF2D, MNAT1,
UBE2D2, SLC9A1, ST8SIA1, DOK2, KDELR1, SMAD5, HMX2, COL14A1, IKZF2, ITPR1, SBDS, TNFRSF10C, PTAFR, WNK2, TLE4, COL11A2P1, MPST, UNC13D, IFNA4, RFX1, IL37, EFL1, PTPRR, RIN2, HIF1A,
PSMB10, PSMC3, DCLK3, HAX1, MUL1, PTK2B, BCL2A1, RNF6, NUDC, TM4SF1, KNL1, COX4I2, NOX3, SCGN, ZC3H12D, CCDC6, BLVRB, XRN2, LSP1, RAPGEF4, ESR1, H2AC20, APOA1, H2AC18, H2AC19,
SLC7A1, LTBP4, MAP4, NKRF, PDP1, CANX, CAMKK1, OSTM1, PLTP, PAGR1, FKBP5, APOB, PSMB6, ATF1, ZIC1, GML, KIR2DL3, GP9, NFKB2, FERMT2, TWIST2, SMC3, NOX1, LIMA1, AKAP12,
DLGAP5, GABPB1, IL24, GTSE1, RPS15A, HHIP, PARP3, FLNB, NCS1, GP6, IKBKB, CYP4V2, KHDRBS1, MAP2K6, SERPINF1, RNH1, FKBP4, TLE1, ELL, SLC49A4, RAPGEF3, BANF1, TSPAN8, PDXK, NPPA,
AFG2A, KLF4, CFAP74, RHOA, KDM6B, S1PR1, IL32, IKZF1, TSG101, IRS2, FAS, PLAC8, IL3RA, JAML, MYLK2, PDCL, AGL, H1-5, PLS1, DMRTA1, NOX4, CD109, NEXN, IL17F, BORA,
HRH4, ITGAX, ARHGAP1, KLF5, PRKG1, RAD21, HNRNPA1, KNG1, TP53AIP1, BCOR, MGAT3, MRI1, MICA, ANK1, KRT16, S1PR3, FIP1L1, CD93, CCT4, CDC37, SLC9A2, SLC9A9, MLLT6, ERCC4, CAMLG,
BAG6, GRIN3A, PRKAA1, TBX21, PIKFYVE, SETD1A, GABARAPL1, HDAC8, UVRAG, ACP5, HPCAL1, CDH2, F8, EPS8, SCAI, TP53INP1, CYP4F3, PYCARD, TLE3, NFKB1, MALT1, TUBB2A, RPS6KA1, BBC3, AK6,
NRGN, RRM2, KAT7, ARPC3, LRRC4C, COCH, CD1E, LTBP3, SMS, COX4I1, SLC9A5, DEFB1, ERCC5, SLC9A6, FLNA, FBLN2, SCRIB, ATXN2, NT5C, RBP1, LTBP2, KIR3DL2, CYP4F2, EXO1, PCGF2,
PKD2, SEMA4D, ASH2L, SOAT2, PDGFRA, SRM, KCNN3, PRKCD, TOPBP1, H2AZ1, KRT84, TRIM15, TRIM10, KIR2DL2, CPEB1, WDFY2, DFFA, RAD17, IRAK2, EDN1, INPP5A, B4GALNT1, SH2B3, EBI3, BTK,
SIAH2, MSH3, MB, PXDN, DNAJA1, CFHR1, LMO1, MAPK7, PPBP, POLL, ATP2A3, MERTK, HOXA3, LTBP1, PPP1R14A, BLVRA, TPCN1, GLYCAM1, PTPN1, UNG, ACACB, TRIM26, PTGDR, CYP3A5, TNFRSF10A,
KRT10, ASAH1, MYH9, B2M, IKBKG, BCL6, GLI1, NECTIN2, SRMS, PRDX6, NXN, WDR11, TPT1, SLA, LPA, NPSR1, GADD45B, FBLN1, HLA-DQA1, HMX1, ETS2, DEFB103A, CUTA, MTO1, CXXC5,
TRAF2, GNPDA1, CSHL1, DEFB4A, MTNR1A, PLK4, CARD11, MBD1, PORCN, ARSA, BCKDHA, CTPS1, VWF, GNRH1, CTNNB1, KIR3DL1, MTNR1B, ZYX, ENPP3, TP73, NUMB, AVP, ADAMTS2, AKR1A1, STAB1,
POMC, CRYBB2, ALAS2, CD37, MT1G, HDC, CYP2C9, AACS, BCAR1, ALCAM, LPL, HOXB9, CRP, SP8, MEA1, FZD9, COPS2, DNM1, RAD9A, RBBP9, TLN1, GAPDH, PARP2, GAB2, FOXH1,
MKNK1, CHPF, ITGB1, FGG, HBA1, SAT1, ID3, RHCE, SRRM2, MIER1, MSH6, TIMP2, DUOXA1, CEACAM1, IFITM2, DEFB103B, NMS, PARP14, NPTN, IRF8, HBA2, HTR4, PIAS1, ZFY, IL27RA,
KLK6, CHI3L1, BTD, SCGB1A1, SRRM1, HSPA5, AMT, HOXB5, FBLIM1, PPM1D, PDGFB, PNMA2, MGAT4C, SORBS1, XRCC3, RER1, KLK8, EDNRA, ICAM2, CTSD, KRT83, FANCB, FPGS, SOCS2, FGF3,
SHMT2, ST6GAL1, TCN1, PRC1, SEPTIN4, XPA, NUTF2, FCN3, MIR21, HLCS, KDM6A, NFKBIZ, PLAU, ITPRID2, PARK7, SERPINC1, CLEC1B, PGC, SERPINA4, EMP1, DDX39B, RPS6, ENGASE, GADD45G, PTGS1,
CAD, NMD3, SLC9A3, TK1, LST1, DMPK, SPHK1, DDIT4, MYCN, ERCC2, RFC3, MECOM, ZNF7, BCHE, PRKCA, ID2, CDC50A, ARHGAP18, NOS3, HNRNPL, PDXP, PROM1, CTSL, CACNA2D3, ICAM3,
ADAM21, SUMO3, RAB1A, TAF6, ACACA, RFC4, TWNK, MED28, SLC6A7, TRIB3, F10, PRF1, TAT, SLC25A23, GHRH, TUSC2, RNASEL, GAS6, YME1L1, NAT1, SLC12A1, ADGRE3, MKRN3, ARL6IP5, ABL2,
PLEKHB1, GP5, ETV4, ZNF347, URI1, SERPINE1, NEURL1, ST6GALNAC1, ACHE, EMX2, STARD13, EIF2S1, LEPR, RIPK2, LMAN1, BPI, RACK1, B3GAT1, SMARCAD1, CTTN, JMY, HLA-B, A1BG, S100A6, ACAA1,
RHD, CPA1, TAL1, PRRC2A, SGO1, KLK3, HDAC3, FYB1, MSH2, YWHAE, CYP1A1, NUPR1, OTX2, NDRG2, RIPOR2, PDE10A, UMPS, GPR83, P2RX7, SUMO2, CARD9, AKAP1, EAPP, CERK, NSMCE2,
GAST, S100A4
